# infantile onset multisystem autoimmune disease 5

Organism: Danio rerio
Source: Alliance of Genome Resources disease annotations
Evidence codes: IEA electronic annotation

An infantile onset multisystem autoimmune disease characterized predominantly by neonatal-onset type 1 diabetes mellitus due to complete insulin deficiency that has material basis in homozygous mutation in the PDL1 gene on chromosome 9p24.

Associated genes (1):
- si:ch211-241b2.5 (si:ch211-241b2.5): implicated via orthology, IEA based on CD274 (Hsa)

Identifier: DOID:0061164
Parent terms: is a autosomal recessive disease; is a infantile onset multisystem autoimmune disease
